Organism: Aspergillus nidulans FGSC A4
Source: Gene Ontology annotations
Aspect: biological process
Evidence codes: IBA biological aspect of ancestor; IEA electronic annotation

Genes annotated directly (5):
- ANIA_01480 (ureidoglycolate hydrolase): involved in, IEA
- ANIA_03104 (allantoicase): involved in, IBA; IEA
- ANIA_03707 (M20 family metallo-hydrolase): involved in, IBA
- ANIA_04603 (allantoinase alX): involved in, IBA
- ANIA_10932 (M20 family metallo-hydrolase): involved in, IBA

GO term: allantoin catabolic process
The chemical reactions and pathways resulting in the breakdown of allantoin, (2,5-dioxo-4-imidazolidinyl)urea.
Identifier: GO:0000256
Synonyms: allantoin assimilation; allantoin breakdown; allantoin catabolism; allantoin degradation
Parent terms: is a allantoin metabolic process; is a catabolic process
